Pre-NOTCH Transcription And Translation R-HSA-1912408
Homo sapiens, Enrichr library Reactome 2022

Set type: genes taking part in a curated pathway
Resource: https://reactome.org/download-data

Genes (62):
- AGO1 (argonaute RISC component 1)
- AGO2 (argonaute RISC catalytic component 2)
- AGO3 (argonaute RISC catalytic component 3)
- AGO4 (argonaute RISC component 4)
- CCND1 (cyclin D1)
- CREBBP (CREB binding lysine acetyltransferase)
- E2F1 (E2F transcription factor 1)
- E2F3 (E2F transcription factor 3)
- ELF3 (E74 like ETS transcription factor 3)
- EP300 (EP300 lysine acetyltransferase)
- H2AB1 (H2A.B variant histone 1)
- H2AC14 (H2A clustered histone 14)
- H2AC19 (H2A clustered histone 19)
- H2AC20 (H2A clustered histone 20)
- H2AC4 (H2A clustered histone 4)
- H2AC6 (H2A clustered histone 6)
- H2AC7 (H2A clustered histone 7)
- H2AJ (H2A.J histone)
- H2AX (H2A.X variant histone)
- H2AZ1 (H2A.Z variant histone 1)
- H2AZ2 (H2A.Z variant histone 2)
- H2BC1 (H2B clustered histone 1)
- H2BC11 (H2B clustered histone 11)
- H2BC12 (H2B clustered histone 12)
- H2BC12L (H2B clustered histone 12 like)
- H2BC13 (H2B clustered histone 13)
- H2BC14 (H2B clustered histone 14)
- H2BC15 (H2B clustered histone 15)
- H2BC17 (H2B clustered histone 17)
- H2BC21 (H2B clustered histone 21)
- H2BC26 (H2B clustered histone 26)
- H2BC3 (H2B clustered histone 3)
- H2BC4 (H2B clustered histone 4)
- H2BC5 (H2B clustered histone 5)
- H2BC9 (H2B clustered histone 9)
- H3-3B (H3.3 histone B)
- H3C13 (H3 clustered histone 13)
- H3C7 (H3 clustered histone 7)
- H4C15 (H4 clustered histone 15)
- JUN (Jun proto-oncogene, AP-1 transcription factor subunit)
- KAT2A (lysine acetyltransferase 2A)
- KAT2B (lysine acetyltransferase 2B)
- MAML1 (mastermind like transcriptional coactivator 1)
- MAML2 (mastermind like transcriptional coactivator 2)
- MAML3 (mastermind like transcriptional coactivator 3)
- MAMLD1 (mastermind like domain containing 1)
- MOV10 (Mov10 RNA helicase)
- NOTCH1 (notch receptor 1)
- NOTCH2 (notch receptor 2)
- NOTCH3 (notch receptor 3)
- NOTCH4 (notch receptor 4)
- PRKCI (protein kinase C iota)
- RBPJ (recombination signal binding protein for immunoglobulin kappa J region)
- RUNX1 (RUNX family transcription factor 1)
- SIRT6 (sirtuin 6)
- SNW1 (SNW domain containing 1)
- TFDP1 (transcription factor Dp-1)
- TFDP2 (transcription factor Dp-2)
- TNRC6A (trinucleotide repeat containing adaptor 6A)
- TNRC6B (trinucleotide repeat containing adaptor 6B)
- TNRC6C (trinucleotide repeat containing adaptor 6C)
- TP53 (tumor protein p53)
